Organism: Caenorhabditis elegans
Source: WormEnrichr library Coexpression Predicted GO Molecular Function 2018
Set type: genes predicted for the term from their co-expression with genes already linked to it

Genes (200):
ZK973.1 pole-1 nfx-1 ego-1 tbcd-1 mog-7 mre-11 vars-1 eif-2Bepsilon prde-1 cpsf-1 atl-1 prp-8 rgr-1 glo-2 xpo-3 fzo-1 sep-1 tbc-9 vps-51 prmt-5 aak-1 T05H10.1 cmtr-1 R06F6.8
Y54E2A.4 osm-3 eat-3 vps-16 let-716 cdk-11.1 npp-14 apc-1 ubr-4 uba-2 egl-45 gop-1 ocrl-1 T16G12.6 kdin-1 vps-54 ipla-3 eel-1 Y53C12B.1 alkb-8 rin-1 toe-1 nsun-2 pik-1 aap-1
drh-3 nol-9 thoc-2 clk-2 tim-1 rrf-3 psme-4 nmy-2 hira-1 rha-2 atm-1 etc-1 tcer-1 nfi-1 gly-14 tbck-1 ptc-1 pezo-1 pmr-1 ced-5 xpd-1 rpb-2 glh-3 tag-151 nte-1
Y54E10A.11 msh-2 dcr-1 znfx-1 gmps-1 wrn-1 fbf-1 sftb-1 hsp-90 csp-1 imb-3 rpoa-1 him-6 cyk-3 ears-1 par-4 srgp-1 vha-7 F46F11.1 parp-1 clh-6 cars-1 smg-1 fan-1 rpoa-2
parg-1 F23H11.2 F52C6.3 him-1 scc-3 mtk-1 smgl-2 klp-12 parn-1 polq-1 ubr-1 wago-1 ani-2 fnci-1 fcd-2 skih-2 K04C2.2 prg-1 such-1 cogc-3 let-363 chs-1 sinh-1 K12D12.5 rad-50
sdha-2 cua-1 ced-7 msh-5 qns-1 bmk-1 daf-15 phka-1 rtel-1 F55A11.4 glp-1 zyg-9 npp-10 K02F3.12 pms-2 taf-1 met-2 drp-1 mtm-1 apc-17 cep-1 cku-70 aars-1 ddb-1 lars-1
pifk-1A Y67H2A.7 iars-1 vps-15 msh-6 atgp-2 scc-1 xpc-1 rpc-1 teg-4 marc-6 puf-8 mtr-4 csr-1 rbd-1 gcn-2 eif-3.C pold-1 ythc-2 xpf-1 dhc-1 tat-3 ssl-1 elpc-1 iars-2
emb-4 fbxl-3 rpn-2 natc-1 rde-1 C17G10.1 ama-1 fbf-2 tag-77 rcq-5 Y48C3A.20 athp-2 klp-18 klp-19 rga-3 dna-2 sart-3 depd-5 lex-1 eri-1 sin-3 trr-1 dis-3 mut-7 jmjd-1.2

Gene set: RNA-directed 5'-3' RNA polymerase activity (GO:0003968)
